Gene set: Phosphoinositide phospholipase C family
Species: Homo sapiens
Database: Harmonizome dataset InterPro Predicted Protein Domain Annotations
Link: https://www.ebi.ac.uk/interpro/entry/IPR001192
Set type: protein domain
Association: protein-protein domain associations by sequence similarity to domain signatures
Measurement: association by computational motif search

Genes (15):
- PLCB1 (phospholipase C beta 1)
- PLCB2 (phospholipase C beta 2)
- PLCB3 (phospholipase C beta 3)
- PLCB4 (phospholipase C beta 4)
- PLCD1 (phospholipase C delta 1)
- PLCD3 (phospholipase C delta 3)
- PLCD4 (phospholipase C delta 4)
- PLCE1 (phospholipase C epsilon 1)
- PLCG1 (phospholipase C gamma 1)
- PLCG2 (phospholipase C gamma 2)
- PLCH1 (phospholipase C eta 1)
- PLCH2 (phospholipase C eta 2)
- PLCL1 (phospholipase C like 1 (inactive))
- PLCL2 (phospholipase C like 2)
- PLCZ1 (phospholipase C zeta 1)
